Marinesco-Sjogren syndrome
Homo sapiens, Enrichr library Rare Diseases GeneRIF ARCHS4 Predictions

Set type: genes associated with a disease
Resource: https://www.ncbi.nlm.nih.gov/gene/about-generif

Genes (200):
AARS1, ACAP3, ACIN1, AGAP3, AKAP8L, AKT1, AKT1S1, ANAPC2, ANKRD52, AP2B1, AP3D1, APH1A, ARF3, ARFGAP1, ARHGAP35, ARHGEF11, ATN1, ATP2A2, ATXN2L, ATXN7L3, BAG6, BLTP2, BSG, BTBD2, CAMTA2,
CARM1, CCAR2, CDC42BPB, CDK16, CENPB, CHERP, CHMP4B, CIC, CLCN7, CLPTM1, CLSTN3, CLUH, CMTR1, CNOT3, CPSF7, DCAF15, DCTN1, DHX37, DHX38, DIDO1, DNAJC5, DNM2, DOT1L, DVL1, DVL3,
EIF3B, EIF4G1, ERF, FAM168B, FBXL19, FLII, GAK, GANAB, GATAD2A, GBF1, GCN1, GIT1, GLYR1, GNB1, GNB2, GNL1, GRINA, GSK3A, GTF3C1, HCFC1, HDLBP, HIRA, HNRNPL, HNRNPUL1, HTT,
HUWE1, HYOU1, ILF3, ILRUN, INCENP, INF2, INPPL1, INTS1, IRAK1, KDM5C, KHSRP, KLC2, KLF16, LARP1, LMNB2, LONP1, LRRC59, MAP3K10, MAP4, MAPK8IP3, MAZ, MCM3AP, MFN2, MINK1, MOGS,
MPRIP, MTSS2, MYBBP1A, NACC1, NCOR2, NELFB, NEURL4, NFE2L1, NOMO1, NOMO2, NOP9, NPLOC4, NUMA1, OGDH, OGFR, PCNX3, PES1, PHRF1, PI4KA, PIP5K1C, PKM, PLEKHM2, POLR2A, POM121, PPFIA3,
PPP1R9B, PPP3R1, PPP6R1, PPP6R2, PRKCSH, PRPF19, PRPF8, PRR12, PRRC2A, PRRC2B, PSMD3, PTBP1, PTPA, PTPN23, RAB35, RAD23B, RANGAP1, RAVER1, REXO1, RNF187, RNF40, RPTOR, RUSF1, SART1, SBF1,
SCAF1, SCRIB, SDF4, SEC16A, SEC24C, SEC61A1, SENP3, SEPTIN9, SETD1A, SIN3B, SLC39A7, SLC4A2, SMG5, SMPD4, SNRNP200, SNRNP70, SPTAN1, SRCAP, SREBF2, SRRM2, SRRT, STRN4, SUPT5H, SUPT6H, SYMPK,
TAF15, TAOK2, TATDN2, TBC1D9B, TMEM259, TMEM63B, TNPO2, TRAPPC10, TRIM28, TRRAP, U2AF2, UBA1, UBR4, UBTF, UPF1, USF2, USP19, USP5, VARS1, XAB2, YWHAG, ZC3H7B, ZDHHC5, ZMIZ2, ZNF865
